Transcription factor: ATF2 (activating transcription factor 2)
Species: Homo sapiens
Database: ChEA3 tissue library, fibroblast
Content: genes co-expressed with the factor in samples of this tissue

Co-expressed genes (300):
FNIP1, CTC-448F2.6, CSNK1A1, UBR2, TOR1AIP2, COP1P1, RP11-1281K21.2, CDC42BPA, ATP5F1AP8, BCLAF1, PGGT1B, LIN7C, RP11-10A2.1, POLR3KP2, FOXN2, CYCSP39, UBA6, SMU1, TUBB7P, SNX18P1Y, RAB33B, CAPZA1, ARF6, N4BP2L2, STAM2,
FAM204BP, THUMPD1, RP11-525G12.1, TLK1, SNX13, EIF2S3, COG6, GTF2IP23, CUL5, CENPC, DIPK2A, SPATA1, YIPF5, PPP2R5C, CDK15, RP13-313G19.2, TAF1A, ZNF410, MIER1, SAR1A, ANKRD36, C6orf62, PCMTD2, NIFKP9, MKLN1,
ZNF407, TBC1D24, ENAH, SP140L, DNAJC3, TSPYL1, PGM3, SEC22B, ENPP7P2, SKIL, HELQ, TMEM33, RP11-420K14.6, GFM1, AC074338.4, TBL1XR1, RP11-252I14.2, RB1CC1, HMGB1P24, RP1-196A12.1, ZFX, ABC8-43014700C16.1, CNNM1, ZNF322P1, MT1DP,
BRI3BPP1, SLC38A2, ERGIC2, PHC3, IL17C, TFPI, TMEM41B, YES1, NDUFB4P8, RP11-616K22.1, CDV3, PPP6R3, RIMOC1, RP11-420H19.3, COPB1, ZNF451, FAM171B, OXR1, SLC9A7P1, MARCHF7, MOB1A, UGCG, CTC-412M14.5, CYP51A1, PTEN,
DPYSL2, CPLANE1, TANK, ETNK1, BICC1, SAMD8, VPS8, XXBAC-BPG111L9.11, NCOA3, PRELID3B, PPP1CB, FMO5, WASHC4, CEP350, TRA2A, BNC2, TMEM263, GPBP1, RPL7P61, ATRX, SLC39A9, MED23, VMA21, ARMC8, ERBIN,
DST, PDP1, LCOR, PDS5B, RPL15P1, TWSG1, THRAP3, IL12B, LTN1, AEBP2, DCUN1D1, AC145212.1, RP11-484L7.2, HIPK3, TBK1, SMC5, RLIM, RP11-629O1.4, KRT85, UQCRHP2, KCNC2, RP11-136H13.2, ACAP2, TBC1D23, RP11-1259L22.2,
ZNF286A, RP11-345P4.6, MAPK6, PIP4K2A, TPM3P9, STRN3, SRSF6, MEIS1, EVI5, MED13P1, SRGAP2C, MARCKS, AC067945.3, HELZ, RPL5P17, VCPIP1, RNF13, RGPD5, MON2, DDAH1, SNX5P1, IBTK, RP11-111F16.2, RP11-64K7.1, ARID5B,
LAMTOR5P1, DYNC2H1, MIB1, MOSPD2, TOGARAM1, ZNF644, SLC39A10, FRG1HP, RP11-397E7.2, SMG1P5, SETX, RAP2B, RC3H1, RP11-30K9.1, FER, MARCHF6, TTC3, NBEAL1, MZB1, GPATCH2L, RPL21P127, SUCLA2P1, RPE, BRWD1, SNRPEP2,
CA5B, UBE4A, RGPD6, MIDEAS, RAPGEF6, CHD1, ZBTB21, PCNP, EPS15, CACUL1, ZDBF2, PHF3, CDC40, TRPS1, RALGAPA1, MTX3, RP11-295P9.13, AXL, ZFAND1, PCM1, NBAS, AP000889.1, MAPK1IP1L, DCUN1D4, RPL23AP74,
TET2, TMEM209, RPL21P1, DICER1, CHP1, GNRH1, RP11-611O2.3, BACH1, GTF3C3, TBC1D19, TP53BP1, ATL3, DMTF1, SHPRH, RWDD2B, EYA3, EAF1, LSM12, RO60, CEP192, MED13, ZFR, CHM, PARGP1, TRIP11,
KANSL1L, SLF2, ITPR2, LGALS8, MKRN9P, BNIP3L, FAM86LP, CSNK1G3, CEP97, PDZD8, PHACTR2, SMG1P1, METTL21EP, SDHCP4, IFT52, RAB21, ZNF471, ZNF417, TRIM5, PEX3, RAP2C, ERO1A, ATP6V1A, LINC01556, XRN1,
ATP8A2P3, MORF4L1, REV3L, BIRC6, ZDHHC8BP, TAPBP, ZNF585A, SLC47A2, CPEB4, UBR1, OAT, PTBP2, RCOR3, CCDC66, PLEKHM3, RBM39, HACD4, NECAB1, ARHGAP5, DNAJC16, CEP20, TRAPPC8, TECRL, RDX, KLHL24
